microRNA set: benzene metabolic process (GO:0018910)
Species: Homo sapiens
Database: miEAA, GO Annotations indirect mature

microRNAs (4):
hsa-miR-488-5p hsa-miR-335-5p hsa-miR-488-3p hsa-miR-132-3p
